Organism: Homo sapiens
Source: Enrichr library PFOCR Pathways 2023
Set type: genes read from a pathway figure of a published paper
Resource: https://pfocr.wikipathways.org/

Genes (13):
- BAX (BCL2 associated X, apoptosis regulator)
- BID (BH3 interacting domain death agonist)
- CAT (catalase)
- DIABLO (diablo IAP-binding mitochondrial protein)
- FADD (Fas associated via death domain)
- GCK (glucokinase)
- HTRA2 (HtrA serine peptidase 2)
- MAP2K4 (mitogen-activated protein kinase kinase 4)
- MAP2K7 (mitogen-activated protein kinase kinase 7)
- MAP3K1 (mitogen-activated protein kinase kinase kinase 1)
- MAP4K2 (mitogen-activated protein kinase kinase kinase kinase 2)
- TRADD (TNFRSF1A associated via death domain)
- XIAP (X-linked inhibitor of apoptosis)

Gene list: PMC4355473 F2
Study: PMC4355473
